Vesicoureteral Reflux
Homo sapiens, Harmonizome dataset DisGeNET Gene-Disease Associations

A ureteral disease characterized by backward flow of urine from the urinary bladder into the ureter. (Human Disease Ontology, DOID_9620)

Link: https://www.disgenet.org/browser/0/1/0/C1970483
Set type: disease
Association: gene-disease associations curated from genetic association studies
Measurement: genetic association by data aggregation from genome-wide association and other genetic association studies

Genes (44):
- VEGFA (vascular endothelial growth factor A)
- ACE (angiotensin I converting enzyme)
- ANGPT2 (angiopoietin 2)
- UPK1A (uroplakin 1A)
- AMBP (alpha-1-microglobulin/bikunin precursor)
- ACE2 (angiotensin converting enzyme 2)
- VIP (vasoactive intestinal peptide)
- CRP (C-reactive protein)
- CCL2 (C-C motif chemokine ligand 2)
- SLC33A1 (solute carrier family 33 member 1)
- EGF (epidermal growth factor)
- PAX2 (paired box 2)
- SNRNP70 (small nuclear ribonucleoprotein U1 subunit 70)
- ROBO2 (roundabout guidance receptor 2)
- SOX17 (SRY-box transcription factor 17)
- PTX3 (pentraxin 3)
- GJA1 (gap junction protein alpha 1)
- UPK3A (uroplakin 3A)
- ATM (ATM serine/threonine kinase)
- REN (renin)
- IL20 (interleukin 20)
- GNB3 (G protein subunit beta 3)
- VPS51 (VPS51 subunit of GARP complex)
- TGFB1 (transforming growth factor beta 1)
- TNXB (tenascin XB)
- IL19 (interleukin 19)
- CXCL8 (C-X-C motif chemokine ligand 8)
- IL17B (interleukin 17B)
- EMP1 (epithelial membrane protein 1)
- SLIT2 (slit guidance ligand 2)
- AGTR2 (angiotensin II receptor type 2)
- KLK1 (kallikrein 1)
- RET (ret proto-oncogene)
- EYA1 (EYA transcriptional coactivator and phosphatase 1)
- LCN2 (lipocalin 2)
- COL4A1 (collagen type IV alpha 1 chain)
- CD34 (CD34 molecule)
- GREM1 (gremlin 1, DAN family BMP antagonist)
- OR2AG1 (olfactory receptor family 2 subfamily AG member 1)
- GFRA1 (GDNF family receptor alpha 1)
- AGTR1 (angiotensin II receptor type 1)
- SLC3A1 (solute carrier family 3 member 1)
- TLR2 (toll like receptor 2)
- AGT (angiotensinogen)
